Chromosome 9 monosomy 9p
Homo sapiens, Enrichr library Rare Diseases AutoRIF Gene Lists

Set type: genes associated with a disease
Resource: https://amp.pharm.mssm.edu/geneshot/

Genes (34):
- CHAT (choline O-acetyltransferase)
- DMRT2 (doublesex and mab-3 related transcription factor 2)
- MKKS (MKKS centrosomal shuttling protein)
- VLDLR (very low density lipoprotein receptor)
- CCND1 (cyclin D1)
- RASSF2 (Ras association domain family member 2)
- DMRT3 (doublesex and mab-3 related transcription factor 3)
- RSPO4 (R-spondin 4)
- FREM1 (FRAS1 related extracellular matrix 1)
- KDM4C (lysine demethylase 4C)
- FOXD4 (forkhead box D4)
- RLN1 (relaxin 1)
- DLK1 (delta like non-canonical Notch ligand 1)
- PTER (phosphotriesterase related)
- PML (PML nuclear body scaffold)
- BMP2 (bone morphogenetic protein 2)
- SGCE (sarcoglycan epsilon)
- MYC (MYC proto-oncogene, bHLH transcription factor)
- AVP (arginine vasopressin)
- EFS (embryonal Fyn-associated substrate)
- DOCK8 (dedicator of cytokinesis 8)
- PEG10 (paternally expressed 10)
- JAG1 (jagged canonical Notch ligand 1)
- IGF2 (insulin like growth factor 2)
- PIGN (phosphatidylinositol glycan anchor biosynthesis class N)
- KANK1 (KN motif and ankyrin repeat domains 1)
- DMRT1 (doublesex and mab-3 related transcription factor 1)
- RTL1 (retrotransposon Gag like 1)
- STAT3 (signal transducer and activator of transcription 3)
- COL1A2 (collagen type I alpha 2 chain)
- INSL4 (insulin like 4)
- RLN2 (relaxin 2)
- PROKR2 (prokineticin receptor 2)
- KRIT1 (KRIT1 ankyrin repeat containing)
